# Blepharophimosis-intellectual disability syndrome, SBBYS type ORPHA:3047

Organism: Homo sapiens
Source: Enrichr library Orphanet Augmented 2021
Set type: genes associated with a disease
Resource: http://www.orphadata.org/

Genes (101):
ANKRD36 ASH1L VPS13C UBR5 VPS13B ALMS1 MYO9A CENPC SREK1 ATF7IP USP34 ZC3H13 POGZ NIPBL RSF1 BAZ2B CHD6 KMT2C TTBK2 YLPM1 PHIP KAT6A TOGARAM1 GPATCH8 WNK1
ERCC6L2 RALGAPA1 CEP350 RBM25 RFX7 NCOR1 TTC3 GOLGB1 HELZ ZNF236 SETD2 CLASP1 CHD9 SON HERC1 HECTD4 SMG1 ARID4A BRAF BOD1L1 USF3 KANSL1 KMT2E SMARCC2 TNRC6A
NKTR ANKRD17 KPNA5 ARID4B NSD3 PHC3 EMSY SCAF8 CARF ZNF292 MON2 TNRC6B MACF1 ARID1B BRWD1 AKAP9 JMJD1C EPC1 UBN2 PHF3 SPEN GON4L TAF1 GIGYF2 ZMYM2
MBD5 PRRC2C BPTF ANKRD36C RPRD2 ARID2 PDS5B EP300 MYCBP2 GCC2 SENP6 ATRX CHD2 ANKHD1 REV3L BLTP1 PCM1 ANKRD26 BRD10 MED13L BDP1 YTHDC1 KAT6B SHPRH INO80D
KMT2A
